Organism: Homo sapiens
Source: Probes & Drugs

Targets (7):
- FBXO3 (F-box protein 3): biochemical pActivity 4.7
- GAA (alpha glucosidase): biochemical pActivity 5.2
- FFP: biochemical pActivity 4.1
- IAP: biochemical pActivity 5.79
- TGR: biochemical pActivity 4.35
- ALPL (alkaline phosphatase, biomineralization associated): biochemical pActivity 4.01
- NSD2 (nuclear receptor binding SET domain protein 2): biochemical pActivity 5.05

Compound: WAY-337171
